Organism: Mus musculus
Source: MSigDB 2026.2.Mm, GO biological process

Members (70):
Mapt, Rufy3, Eppin, Wfdc6b, Adam7, Ccdc40, Rufy4, Rnase9, Trim46, Ccdc39, Map4, Cfap43, Dnah11, Rgn, Drc1, Rsph4a, Dnaaf1, Prdm14, Tacr2, Cnih2, Gas2l2, Fnta, Fez1, Cfap69, Spag6l,
Ccdc65, Hdac6, Anxa5, Nefh, Dynlt2b, Trim58, Tac4, Caly, Cfap298, Ttll6, Cfap45, Tacr3, Kif9, Kif3a, Clxn, Tex101, Wfdc6a, Tac2, Irgc, Hap1, Catsper1, Tac1, Odad2, Mecp2, Bbs2,
Mkks, Cyb5d1, Iqcf1, Or4m1, Cfap206, Map2, Ccr6, Cfap20, Bbs4, Grk2, Tacr1, Stk11, Rnase10, Defb1, Spinkl, Tppp2, Bbs1, Borcs5, Lamp1, Ttc21b

Gene list: GOBP_REGULATION_OF_MICROTUBULE_BASED_MOVEMENT
regulation of microtubule-based movement
Exact source: GO:0060632
